negative regulation of programmed cell death
Caenorhabditis elegans, Gene Ontology annotations

Any process that stops, prevents, or reduces the frequency, rate or extent of programmed cell death, cell death resulting from activation of endogenous cellular processes.

Identifier: GO:0043069
Synonyms: down regulation of programmed cell death; down-regulation of programmed cell death; downregulation of programmed cell death
Parent terms: is a regulation of programmed cell death; is a negative regulation of cellular process
Regulates: negatively regulates programmed cell death
Child terms with annotated genes: negative regulation of apoptotic process (54)
Aspect: biological process
Evidence codes: IMP mutant phenotype

Genes annotated directly (3):
- ced-9 (Apoptosis regulator ced-9): involved in, IMP PMID:9384385
- tank-1 (Poly): involved in, IMP PMID:19104912
- ces-1 (C2H2-type domain-containing protein): involved in, IMP PMID:12874127

Further genes annotated to more specific terms (53):
- xbx-6 (Protein lifeguard 1-like)
- abl-1 (F-actin binding domain-containing protein;Tyrosine-protein kinase;Tyrosine-protein kinase abl-1)
- lrk-1 (Leucine-rich repeat serine/threonine-protein kinase 1)
- C44B11.1 (Fas apoptotic inhibitory molecule 1)
- lmtr-5 (Late endosomal/lysosomal adaptor and MAPK and MTOR activator 5)
- ape-1 (Apoptotic enhancer 1 protein)
- ubc-17 (putative ubiquitin-conjugating enzyme protein 17)
- rpm-1 (E3 ubiquitin-protein ligase rpm-1)
- mina-1 (Messenger RNA-binding inhibitor of apoptosis 1)
- rad-51 (DNA repair protein RAD51 homolog)
- npp-14 (Nuclear pore complex protein 14)
- ced-3 (Cell death protein 3 subunit p17)
- tag-120 (Transmembrane BAX inhibitor motif-containing protein 4)
- strd-1 (STE20-related kinase adapter protein strd-1)
- cgh-1 (ATP-dependent RNA helicase cgh-1)
- natc-1 (Protein MAK10 homolog)
- sek-1 (Dual specificity mitogen-activated protein kinase kinase sek-1)
- tct-1 (Translationally-controlled tumor protein homolog)
- icd-1 (Transcription factor BTF3 homolog)
- bir-2 (Baculoviral IAP repeat-containing protein bir-2)
- csp-3 (Non-catalytic caspase homolog csp-3)
- him-6 (RecQ-like DNA helicase blm-1)
- let-23 (Receptor tyrosine-protein kinase let-23;receptor protein-tyrosine kinase)
- tfg-1 (Protein tfg-1)
- pmk-1 (Mitogen-activated protein kinase pmk-1)
- djr-1.2 (Glutathione-independent glyoxalase DJR-1.2)
- prk-2 (Serine/threonine-protein kinase prk-2)
- djr-1.1 (Glutathione-independent glyoxalase DJR-1.1)
- uri-1 (Unconventional prefoldin RPB5 interactor)
- gck-1 (Germinal center kinase 1;non-specific serine/threonine protein kinase)
- F13G3.10 (Nascent polypeptide-associated complex subunit alpha-like UBA domain-containing protein)
- akt-2 (Serine/threonine-protein kinase akt-2)
- dad-1 (Dolichyl-diphosphooligosaccharide--protein glycosyltransferase subunit dad-1)
- rbx-1 (RING-box protein 1)
- tyr-2 (ShKT domain-containing protein)
- pig-1 (Maternal embryonic leucine zipper kinase)
- mac-1 (Protein mac-1)
- skr-7 (Skp1-related protein)
- bir-1 (Chromosomal passenger complex protein bir-1)
- vps-41 (Vacuolar protein sorting-associated protein 41 homolog)
- akt-1 (Serine/threonine-protein kinase akt-1)
- ceh-30 (Homeobox protein ceh-30)
- cul-1 (Cullin-1)
- prk-1 (Serine/threonine-protein kinase 1)
- ned-8 (Ubiquitin-like protein NEDD8)
- Y42H9AR.2 (Protein lifeguard 2)
- skr-1 (Skp1-related protein)
- hif-1 (Hypoxia-inducible factor 1;PAS domain-containing protein)
- csp-2 (Putative inactive caspase subunit p14)
- fsn-1 (F-box/SPRY domain-containing protein 1)
- ced-4 (Cell death protein 4)
- pag-3 (Zinc finger protein GFI1 homolog pag-3)
- eya-1 (Protein phosphatase eya-1)
